very long-chain fatty-acyl-CoA catabolic process (GO:0036113)
Homo sapiens, miEAA, GO Annotations indirect mature

microRNAs (4):
hsa-miR-23a-3p, hsa-miR-26b-5p, hsa-miR-615-3p, hsa-miR-96-5p
